500 genes up-regulated by MERS-CoV in Calu-3 cells from GSE122876
Homo sapiens, Enrichr library COVID-19 Related Gene Sets 2021

Study: GSE122876
Set type: gene sets from coronavirus studies: infection signatures, host interactors and screen hits
Resource: https://maayanlab.cloud/covid19/

Genes (485):
ABL2, ABLIM3, ABTB2, ADORA2B, AEN, AHCTF1, AJUBA, AKAP17A, AKIRIN1, AKIRIN2, AMD1, AMOTL2, ANKRD1, ANKRD17, ANKRD40, AP3D1, ARFGAP2, ARHGAP12, ARHGEF2, ARID3B, ARL4C, ARL5B, ARMCX5, ARRDC3, ARRDC4,
ASH1L, ATF3, ATF7IP, ATXN2, ATXN2L, B3GNT5, BCL3, BCL9L, BCOR, BHLHA15, BICD2, BIRC3, BIRC6, BRAP, BRD1, BRD2, BRD4, BRF2, BRPF1, CAD, CBLL1, CCAR1, CCDC174, CCDC71, CCDC86,
CCL2, CCL20, CCNL1, CDK12, CDKN2AIP, CDR2, CEBPB, CEBPG, CFB, CHD1, CHD2, CHD4, CHD8, CIAPIN1, CLK1, CNOT4, COG3, CREB3L2, CREB5, CREBBP, CSRNP1, CWC25, CXCL1, CXCL2, CXCL3,
CXCL8, CYTH3, DDIT3, DDX20, DDX24, DENND4B, DHX30, DHX34, DHX37, DNAJB1, DNAJB9, DPF2, DUSP1, DUSP10, DUSP16, DUSP8, DYNC1H1, DYRK1A, E2F4, E2F6, EDC3, EDC4, EFNA1, EFNB2, EGFR,
EGR1, EHBP1, EIF2AK3, EIF4ENIF1, ELF4, ELL2, ELP3, EP300, EPC1, ETS1, ETS2, FAF2, FAM13B, FAM86B1, FBRS, FBXO38, FBXW11, FEM1A, FGD6, FGF2, FHL2, FNDC3A, FNDC3B, FOSL1, FOSL2,
FOXN2, FOXO3, FRMD4B, FRMD6, FXR2, GADD45A, GATA6, GCC1, GCNT3, GEM, GEMIN5, GGA1, GGA3, GLIS3, GMEB2, GOLGA3, GOLGA5, GON4L, GPAT3, GPATCH2L, GPATCH8, GRPEL2, GRWD1, GSE1, GSK3B,
GSPT2, GTF3C1, GTPBP2, GULP1, HBEGF, HDAC9, HECTD1, HERPUD1, HES1, HGH1, HGS, HIVEP2, HKDC1, HMGXB3, HRH1, ICAM1, ICE1, IER3, IFIH1, IFIT2, IL1RAP, IL32, INHBA, INO80, INTS12,
INTS6, IRAK2, IRF1, IRF9, ITCH, ITPKC, JMJD1C, JUN, KANSL1, KANSL3, KCTD5, KDM2A, KDM6B, KIAA1671, KLF10, KLF4, KLF6, KLHL18, KMT2B, KMT2C, KMT2E, KRT80, LATS1, LIF, LONRF3,
MAFF, MAFG, MAK16, MAP2K7, MAP3K1, MAP3K14, MAP3K4, MAP3K9, MAP4K5, MAPK6, MAST2, MB21D2, MBD1, MBD6, MCPH1, MED1, MED13L, MFN2, MICAL3, MIDN, MOK, MSANTD3, MSL2, MTF1, MTOR,
MUL1, MYC, MYNN, MYO10, N4BP1, NAA25, NABP1, NCOA5, NCOA7, NECAP1, NEDD4, NEDD4L, NEURL3, NFIL3, NFKB1, NFKB2, NFKBIA, NFKBIE, NFKBIZ, NFRKB, NFX1, NFXL1, NGDN, NISCH, NMD3,
NOCT, NOL6, NOP2, NPLOC4, NR1D1, NR3C1, NRBF2, NRIP1, NRP1, NSD1, NTMT1, NUAK2, NUDT6, NUP214, OASL, ODC1, OSBP, OTUB2, PARD6B, PARP6, PCF11, PDLIM2, PDRG1, PELP1, PEX5,
PHF23, PIM3, PIP4K2A, PIP5K1A, PISD, PITPNB, PLAGL2, PLAU, PLEKHA4, PLK2, POGZ, POLR1A, POLR3A, POLR3C, POLR3D, PPP1R10, PPP1R15A, PPP1R15B, PPRC1, PPTC7, PRDM4, PREB, PRKAB1, PRKRIP1, PSPC1,
PTPN1, QKI, QTRT2, RASA2, RASAL2, RASEF, RASSF1, RBAK, RBBP6, RBM10, RBM12, RBM5, RCAN1, RCOR3, RELB, REPS1, RFX7, RHBDD3, RHOB, RIGI, RIOK1, RND3, RNF111, RNF114, RNF146,
RNF216, RNF25, RNF4, RP9, RPF2, RPP14, RRP12, RRP1B, RSPRY1, RUNX1, SACK1G, SART3, SBNO2, SCAF4, SCAF8, SDAD1, SEC16A, SEC24D, SEMA7A, SERPINB9, SESN2, SETD1A, SETD2, SETD5, SETDB1,
SETX, SF1, SFMBT1, SGTA, SH3BP4, SH3RF2, SHOC2, SLC25A25, SLC25A32, SLC25A33, SLC30A1, SLC35F6, SLC3A2, SLC7A5, SMG1, SMG7, SMURF1, SMYD5, SNRK, SOCS2, SON, SPATA2, SPEN, SPIRE1, SPTY2D1,
SQSTM1, SRA1, SRCAP, SRPRB, SRRM2, SRXN1, STK38L, STK40, STRN3, STRN4, STX16, STX3, SUGP2, SUPT20H, SVIL, TADA2B, TAF3, TANC1, TDG, THAP1, THBS1, TIMM10B, TIPARP, TJAP1, TMC5,
TMEM265, TNFAIP2, TNFAIP3, TNFRSF10B, TNFRSF10D, TNFRSF12A, TNKS, TOPORS, TP53BP2, TRA2B, TRAF2, TRIB1, TRIB3, TRIM16, TRIM31, TRIM47, TRPM7, TSC22D1, TSC22D2, TUFT1, TXLNG, TXNDC11, TXNIP, TXNL4B, UBAP1,
UBD, UBE2O, UBR4, UGCG, UPP1, URGCP, USP15, USP21, USP36, USP54, UTP15, VCPKMT, VEGFA, WAC, WDR3, WDR43, WTAP, WWC1, XBP1, YTHDC1, YTHDF2, YY1AP1, ZBTB11, ZBTB17, ZBTB35,
ZBTB38, ZBTB48, ZBTB7B, ZC3H12A, ZC3H4, ZC3HAV1, ZFP36, ZFR, ZMIZ2, ZNF16, ZNF184, ZNF217, ZNF227, ZNF239, ZNF274, ZNF292, ZNF3, ZNF317, ZNF335, ZNF35, ZNF398, ZNF410, ZNF462, ZNF473, ZNF550,
ZNF592, ZNF598, ZNF609, ZNF746, ZNF75A, ZNF841, ZNFX1, ZSCAN21, ZSCAN9, ZZZ3
